Organism: Mus musculus
Source: Enrichr library MGI Mammalian Phenotype 2017
Set type: genes associated with a phenotype

Genes (19):
- Atmin (ATM interactor)
- Cc2d1a (coiled-coil and C2 domain containing 1A)
- Cp (ceruloplasmin)
- Crybb2 (crystallin, beta B2)
- Gclm (glutamate-cysteine ligase, modifier subunit)
- Gpx1 (glutathione peroxidase 1)
- Gpx7 (glutathione peroxidase 7)
- Mir144 (microRNA 144)
- Mir451a (microRNA 451a)
- Nfe2l2 (nuclear factor, erythroid derived 2, like 2)
- Prdx1 (peroxiredoxin 1)
- Prdx2 (peroxiredoxin 2)
- Rit1 (Ras-like without CAAX 1)
- Sesn2 (sestrin 2)
- Sirt7 (sirtuin 7)
- Slc1a1 (solute carrier family 1 (neuronal/epithelial high affinity glutamate transporter, system Xag), member 1)
- Slc1a3 (solute carrier family 1 (glial high affinity glutamate transporter), member 3)
- Stc2 (stanniocalcin 2)
- Vasn (vasorin)

Gene list: MP:0008406 increased cellular sensitivity to hydrogen peroxide
